# mir-1

Organism: Sus scrofa
Source: miEAA, miRBase Family precursor

microRNAs (2):
- ssc-mir-206
- ssc-mir-1
